Curated Gene Ontology annotations of one organism
Evidence codes: ISS sequence or structural similarity

mitochondrial inner membrane (cellular component, GO:0005743)
- MT-CYB (Cytochrome b): located in, ISS

Organism: Mustela altaica
